Organism: Caenorhabditis elegans
Source: WormEnrichr library Anatomy GeneRIF Predicted zscore
Set type: genes predicted for the term from their co-expression with genes already linked to it

Genes (200):
afd-1, agr-1, ajm-1, alg-1, apl-1, aqp-2, arrd-4, atf-2, atf-6, B0198.3, B0353.1, B0393.5, bed-2, bet-2, C02B10.3, C05D9.7, C05E11.3, C06B8.7, C16H3.3, C17H11.6, C35E7.4, C44H9.7, C52B9.8, C56G2.4, cam-1,
cbp-1, ccep-290, cdh-3, cdh-9, ced-11, ceh-20, ceh-27, ceh-34, ceh-48, ceh-6, cey-1, cfz-2, chd-3, chd-7, chts-1, clc-6, clec-78, cnt-2, coh-1, col-121, col-76, crb-1, cst-1, cutl-28, cwn-1,
cwn-2, daf-19, ddr-1, ddr-2, dep-1, dex-1, dgn-1, dlg-1, dma-1, dpy-17, dpy-21, dpy-22, dpy-27, dsh-1, dyf-7, ebax-1, efn-2, efn-4, egl-30, egl-46, ensh-1, eri-12, eva-1, eya-1, F07A5.4,
F10G8.8, F11D5.1, F13E9.11, F14B4.1, F20C5.6, F33E2.5, F33G12.6, F35D2.3, F38B6.6, F46H5.4, F47G4.4, F52G3.1, F53B3.5, F54E4.3, F57A8.1, F57G12.1, F58H1.5, faxc-1, fkb-7, flcn-1, fmi-1, frm-2, ftt-2, gei-13, gei-4,
gldi-4, gogo-1, grdn-1, hbl-1, hlb-1, hmg-11, hpk-1, hst-3.2, ifa-3, igcm-1, igcm-2, igcm-3, inso-1, inx-3, jac-1, jmjd-3.1, K01A2.3, K09F5.6, kal-1, ldb-1, let-526, lgl-1, lin-17, lrch-1, lron-11,
mab-20, madd-2, magi-1, marc-4, mec-8, mig-10, mig-15, miz-1, nab-1, ncam-1, ncx-3, nlr-1, nsy-4, osg-1, pha-4, plx-2, pqn-73, pros-1, ptp-1, ptp-3, ptr-25, ptrn-1, pxd-1, R02D5.1, R03H10.2,
rabr-1, rga-2, rhgf-2, rig-1, rsf-1, sax-3, scd-1, sdn-1, set-19, sfrp-1, shn-1, skr-21, spc-1, sup-12, sup-37, syd-1, syd-2, syd-9, syg-1, syg-2, T09B4.5, T19C4.1, T20F5.4, T26C12.3, tag-273,
tag-278, tbx-2, toca-1, tsp-17, ttbk-7, ttx-1, ttyh-1, twf-2, unc-115, unc-44, unc-5, unc-6, unc-70, unc-84, vab-23, vab-3, W03G11.4, W04A8.4, wrk-1, Y64G10A.7, Y67D8C.9, zag-1, zig-10, ZK287.1, ZK512.1

Gene set: dorsal-ventral
